# positive regulation of embryonic development

Organism: Sus scrofa
Source: Gene Ontology annotations
Aspect: biological process
Evidence codes: IEA electronic annotation; ISS sequence or structural similarity

Any process that activates or increases the frequency, rate or extent of embryonic development.

Genes annotated directly (5):
- B4GALT5 (beta-1,4-galactosyltransferase 5): involved in, ISS; IEA
- CFL1 (cofilin 1): involved in, ISS
- RBM19 (RNA binding motif protein 19): involved in, IEA
- PAFAH1B1 (platelet activating factor acetylhydrolase 1b regulatory subunit 1): involved in, IEA
- LHX1 (LIM homeobox 1): involved in, IEA

Further genes annotated to more specific terms (4):
WNT1, WNT3A, OSR1, RACK1

Identifier: GO:0040019
Synonyms: up regulation of embryonic development; up-regulation of embryonic development; upregulation of embryonic development
Parent terms: is a regulation of embryonic development; is a positive regulation of developmental process; is a positive regulation of multicellular organismal process
Regulates: positively regulates embryo development
Child terms with annotated genes: positive regulation of dermatome development (2); positive regulation of gastrulation (3)
